# tetrahydrofolate biosynthetic process

Organism: Rattus norvegicus
Source: Gene Ontology annotations
Aspect: biological process
Evidence codes: IBA biological aspect of ancestor; IDA direct assay; IEA electronic annotation; ISO sequence orthology; TAS traceable author statement

The chemical reactions and pathways resulting in the formation of tetrahydrofolate, 5,6,7,8-tetrahydrofolic acid, a folate derivative bearing additional hydrogens on the pterin group.

Genes annotated directly (6):
- Aldh1l1 (aldehyde dehydrogenase 1 family, member L1): involved in, TAS PMID:14729668
- Atic (5-aminoimidazole-4-carboxamide ribonucleotide formyltransferase/IMP cyclohydrolase): involved in, IDA PMID:7057182
- Dhfr (dihydrofolate reductase): involved in, IDA PMID:11502523; IEA; IBA; ISO
- Folr1 (folate receptor alpha): involved in, IEA; ISO
- Gch1 (GTP cyclohydrolase 1): involved in, IEA
- Slc46a1 (solute carrier family 46 member 1): involved in, IEA; ISO

Further genes annotated to more specific terms (12):
- Dmgdh (dimethylglycine dehydrogenase)
- Mthfd1 (methylenetetrahydrofolate dehydrogenase, cyclohydrolase and formyltetrahydrofolate synthetase 1)
- Mthfd1-ps1 (methylenetetrahydrofolate dehydrogenase, cyclohydrolase and formyltetrahydrofolate synthetase 1, pseudogene 1)
- Mthfd1l (methylenetetrahydrofolate dehydrogenase (NADP+ dependent) 1-like)
- Mthfd2 (methylenetetrahydrofolate dehydrogenase (NADP+ dependent) 2, methenyltetrahydrofolate cyclohydrolase)
- Mthfd2l (methylenetetrahydrofolate dehydrogenase (NADP+ dependent) 2-like)
- Mthfr (methylenetetrahydrofolate reductase)
- Mthfs (methenyltetrahydrofolate synthetase)
- Sardh (sarcosine dehydrogenase)
- Shmt1 (serine hydroxymethyltransferase 1)
- Shmt2 (serine hydroxymethyltransferase 2)
- Tyms (thymidylate synthetase)

Identifier: GO:0046654
Synonyms: tetrahydrofolate anabolism; tetrahydrofolate biosynthesis; tetrahydrofolate formation; tetrahydrofolate synthesis
Parent terms: is a folic acid-containing compound biosynthetic process; is a tetrahydrofolate metabolic process
Child terms with annotated genes: tetrahydrofolate interconversion (14)
